Gene list: ube2d3
Organism: Homo sapiens
Source: Harmonizome dataset GeneRIF Biological Term Annotations
Set type: biological term
Association: gene-biological term associations from literature-supported statements describing functions of genes
Measurement: association by literature curation
ubiquitin-conjugating enzyme E2D 3. The modification of proteins with ubiquitin is an important cellular mechanism for targeting abnormal or short-lived proteins for degradation. Ubiquitination involves at least three classes of enzymes: ubiquitin-activating enzymes, or E1s, ubiquitin-conjugating enzymes, or E2s, and ubiquitin-protein ligases, or E3s. This gene encodes a member of the E2 ubiquitin-conjugating enzyme family. This enzyme functions in the ubiquitination of the tumor-suppressor protein p53, which is induced by an E3 ubiquitin-protein ligase. Multiple spliced transcript variants have been found for this gene, but the full-length nature of some variants has not been determined. [provided by RefSeq, Jul 2008] (NCBI Entrez Gene Database, 7323)

Genes (4):
TERT, UBE2L3, CCND1, UBE2D3
